Organism: Homo sapiens
Source: miEAA, NPInter mature

microRNAs (11):
- hsa-miR-7153-5p
- hsa-miR-199b-5p
- hsa-miR-452-3p
- hsa-miR-520f-3p
- hsa-miR-892c-3p
- hsa-miR-142-3p
- hsa-miR-146b-5p
- hsa-miR-6884-5p
- hsa-miR-146a-3p
- hsa-miR-4676-3p
- hsa-miR-5590-3p

microRNA set: CTD-2260A17.2
